Dectin-2 family
Homo sapiens, miEAA, miRPathDB Reactome mature

microRNAs (4):
hsa-miR-145-5p, hsa-miR-4643, hsa-miR-6717-5p, hsa-miR-8053
